Organism: Mus musculus
Source: miEAA, GO Annotations indirect mature

microRNAs (63):
mmu-miR-466l-5p, mmu-miR-1264-3p, mmu-miR-5098, mmu-miR-7b-5p, mmu-miR-3089-5p, mmu-miR-129-5p, mmu-miR-128-3p, mmu-miR-466n-3p, mmu-miR-1192, mmu-miR-301b-3p, mmu-miR-344e-3p, mmu-miR-24-3p, mmu-miR-140-5p, mmu-miR-466a-3p, mmu-miR-377-3p, mmu-miR-466b-3p, mmu-miR-223-3p, mmu-miR-495-3p, mmu-miR-466i-5p, mmu-miR-124-3p, mmu-miR-1b-5p, mmu-miR-466m-3p, mmu-miR-466c-3p, mmu-miR-297b-3p, mmu-miR-3965,
mmu-miR-425-5p, mmu-miR-665-3p, mmu-miR-1960, mmu-miR-148a-3p, mmu-miR-201-5p, mmu-miR-539-5p, mmu-miR-17-5p, mmu-miR-466k, mmu-miR-29c-3p, mmu-miR-344d-3p, mmu-miR-706, mmu-miR-99a-5p, mmu-miR-410-3p, mmu-miR-466e-3p, mmu-miR-152-3p, mmu-miR-340-5p, mmu-miR-342-3p, mmu-miR-338-5p, mmu-miR-30e-5p, mmu-miR-466d-3p, mmu-miR-451a, mmu-miR-466d-5p, mmu-miR-190a-5p, mmu-miR-150-5p, mmu-miR-466p-3p,
mmu-miR-467g, mmu-miR-466o-3p, mmu-miR-5127, mmu-miR-669m-3p, mmu-miR-582-5p, mmu-miR-21a-5p, mmu-miR-758-3p, mmu-miR-694, mmu-miR-148b-3p, mmu-miR-206-3p, mmu-miR-5106, mmu-miR-125b-2-3p, mmu-miR-1195

microRNA set: regulation of DNA replication (GO:0006275)
